Organism: Homo sapiens
Source: miEAA, NPInter precursor

microRNAs (9):
- hsa-mir-150
- hsa-mir-206
- hsa-mir-222
- hsa-mir-29c
- hsa-mir-320a
- hsa-mir-411
- hsa-mir-421
- hsa-mir-6766
- hsa-mir-6807

microRNA set: C17orf76-AS1
